# PMC4288173-supp Gku1278 nar-02107-v-2014-File010.xlsx-Up In All Samples-Up In Total Cytoplasmic

Organism: Homo sapiens
Source: Enrichr library Rummagene signatures
Set type: gene sets mined from supplementary tables of open-access papers
Resource: https://rummagene.com/

Labelled up (71):
ACTR1B, AGAP1, AGO2, AGRN, ARAP1, ARHGEF2, ATE1, ATF7IP, BRD9, CDH13, CENATAC, CHFR, CPSF1, CYTH3, DDX39A, ELF1, ESPL1, FBXO38, FLII, FLNA, G3BP2, GALT, H1-0, HEG1, HIPK1,
HLTF, HNRNPH2, HYOU1, INPP5E, IQGAP3, LLGL1, MAP4K2, MAPK8, MED15, MED23, NEDD4L, NEK7, NPPB, PALLD, PAX3, PDE4DIP, PI4KA, PILRB, PKN3, PLCB3, POLD1, POLG, RANBP6, RBM15, RIC1,
RNF38, SCML2, SEC24A, SGSM3, SNX5, SP100, STK3, STRIP1, SUGP2, SYVN1, TCF12, TNS3, TONSL, TP73, TRAF7, UGCG, USP20, VPS28, WDR24, XRCC1, ZBTB17

Study: PMC4288173
